Postoperative Pain
Rattus norvegicus, Rat Genome Database disease ontology annotations

Pain during the period after surgery.

Identifier: DOID:9003971
Synonyms: Postoperative Pains
Parent terms: is a Pain; is a Postoperative Complications
Evidence codes: ISO sequence orthology

Genes annotated directly (3):
- Abcb1a (ATP binding cassette subfamily B member 1A): ISO from CTD PMID:20627697
- Crhr1 (corticotropin releasing hormone receptor 1): ISO from CTD PMID:28434951
- Dusp6 (dual specificity phosphatase 6): ISO PMID:24155322
